# Trophic limb changes

Organism: Homo sapiens
Source: Human Phenotype Ontology gene annotations

Trophic changes occurring in a limb.

Genes with this phenotype in their diseases (1):
- NTRK1 (neurotrophic receptor tyrosine kinase 1): Hereditary sensory and autonomic neuropathy type 4 (ORPHA:642, frequent)

Identifier: HP:0003091
Parent terms: is a Trophic changes related to pain
